# KCNQ1 (potassium voltage-gated channel subfamily Q member 1)

Organism: Homo sapiens
Source: LncTarD

Negatively regulated targets (1):
- MIR133B (microRNA 133b): Esophagus squamous cell carcinoma, sponge, EGFR/PI3K/AKT signaling pathway(+);cell metastasis(+);cell proliferation(+);apoptosis process(-); PMID 33909822
